increased duration of meiotic anaphase II
Schizosaccharomyces pombe, PomBase single-locus phenotype annotations

A cellular process phenotype in which the duration of progression through the anaphase of meiosis II is longer than normal.

Identifier: FYPO:0002221
Synonyms: increased duration of meiotic anaphase II progression; prolonged meiotic anaphase II
Parent terms: is a increased duration of meiotic cell cycle phase

Genes whose perturbation gives this phenotype (2):
- mfr1 (ubiquitin ligase Mfr1): mfr1delta (deletion, Other) PMID:11493649
- spo4 (serine/threonine protein kinase (DDK family) Spo4): spo4delta (deletion, microscopy) PMID:23370392
